Organism: Homo sapiens
Source: Comparative Toxicogenomics Database

Marker or mechanism genes (144):
- ABCB6 (ATP binding cassette subfamily B member 6 (LAN blood group)): PMID 21411543
- ADAMTS7 (ADAM metallopeptidase with thrombospondin type 1 motif 7): PMID 21411543
- ADARB1 (adenosine deaminase RNA specific B1): PMID 21411543
- ADGRD2 (adhesion G protein-coupled receptor D2): PMID 21411543
- AKR1C1 (aldo-keto reductase family 1 member C1): PMID 22381227
- AKR1C2 (aldo-keto reductase family 1 member C2): PMID 22381227
- AKR1C3 (aldo-keto reductase family 1 member C3): PMID 16263811, 21262361, 22381227
- ANLN (anillin, actin binding protein): PMID 21411543
- ARHGAP23 (Rho GTPase activating protein 23): PMID 21411543
- ARHGAP30 (Rho GTPase activating protein 30): PMID 21411543
- ASPM (assembly factor for spindle microtubules): PMID 21411543
- ATF1 (activating transcription factor 1): PMID 21411543
- AZGP1 (alpha-2-glycoprotein 1, zinc-binding): PMID 21411543
- BAX (BCL2 associated X, apoptosis regulator): PMID 21062263
- BBOF1 (basal body orientation factor 1): PMID 21411543
- BCL11A (BCL11 transcription factor A): PMID 21411543
- BCL2 (BCL2 apoptosis regulator): PMID 21062263
- BLOC1S3 (biogenesis of lysosomal organelles complex 1 subunit 3): PMID 21411543
- BMP15 (bone morphogenetic protein 15): PMID 22825968
- CAMK2D (calcium/calmodulin dependent protein kinase II delta): PMID 21411543
- CARMIL3 (capping protein regulator and myosin 1 linker 3): PMID 21411543
- CCNB1 (cyclin B1): PMID 21411543
- CCNE2 (cyclin E2): PMID 21411543
- CDC6 (cell division cycle 6): PMID 21411543
- CDH15 (cadherin 15): PMID 21411543
- CEP55 (centrosomal protein 55): PMID 21411543
- CGB5 (chorionic gonadotropin subunit beta 5): PMID 21411543
- CIMAP1B (ciliary microtubule associated protein 1B): PMID 21411543
- CKS2 (CDC28 protein kinase regulatory subunit 2): PMID 21411543
- CLDN4 (claudin 4): PMID 21411543
- CMTR2 (cap methyltransferase 2): PMID 21411543
- CNTROB (centrobin, centriole duplication and spindle assembly protein): PMID 21411543
- CYP19A1 (cytochrome P450 family 19 subfamily A member 1): PMID 21262361, 22381227, 8265607, 9177373
- DACT3 (dishevelled binding antagonist of beta catenin 3): PMID 21411543
- DCBLD2 (discoidin, CUB and LCCL domain containing 2): PMID 21411543
- DDX54 (DEAD-box helicase 54): PMID 21411543
- DLG4 (discs large MAGUK scaffold protein 4): PMID 21411543
- DMD (dystrophin): PMID 21411543
- DUX4L5 (double homeobox 4 like 5 (pseudogene)): PMID 21411543
- ELAVL3 (ELAV like RNA binding protein 3): PMID 21411543
- EMSY (EMSY transcriptional repressor, BRCA2 interacting): PMID 21411543
- ERRFI1 (ERBB receptor feedback inhibitor 1): PMID 21411543
- FBXO44 (F-box protein 44): PMID 21411543
- FGF18 (fibroblast growth factor 18): PMID 21411543
- FLT4 (fms related receptor tyrosine kinase 4): PMID 21411543
- FOXP3 (forkhead box P3): PMID 21411543
- FSHR (follicle stimulating hormone receptor): PMID 22885925
- FUT7 (fucosyltransferase 7): PMID 21411543
- GAB1 (GRB2 associated binding protein 1): PMID 21411543
- GDF9 (growth differentiation factor 9): PMID 22825968
- GNAS (GNAS complex locus): PMID 21411543
- GP1BB (glycoprotein Ib platelet subunit beta): PMID 21411543
- HACD1 (3-hydroxyacyl-CoA dehydratase 1): PMID 21411543
- HELLS (helicase, lymphoid specific): PMID 21411543
- HMMR (hyaluronan mediated motility receptor): PMID 21411543
- HOOK3 (hook microtubule tethering protein 3): PMID 21411543
- HSD3B1 (hydroxy-delta-5-steroid dehydrogenase, 3 beta- and steroid delta-isomerase 1): PMID 22381227
- HSD3B2 (hydroxy-delta-5-steroid dehydrogenase, 3 beta- and steroid delta-isomerase 2): PMID 22381227
- IGHG1 (immunoglobulin heavy constant gamma 1 (G1m marker)): PMID 21411543
- IL34 (interleukin 34): PMID 21411543
- INS (insulin): PMID 11889176, 16123091, 2777199
- IQCC (IQ motif containing C): PMID 21411543
- ISYNA1 (inositol-3-phosphate synthase 1): PMID 21411543
- JSRP1 (junctional sarcoplasmic reticulum protein 1): PMID 21411543
- KICS2 (KICSTOR subunit 2): PMID 21411543
- KRT3 (keratin 3): PMID 21411543
- LARP4 (La ribonucleoprotein 4): PMID 21411543
- LEP (leptin): PMID 22381227
- LHB (luteinizing hormone subunit beta): PMID 11889176, 20378617
- LIF (LIF interleukin 6 family cytokine): PMID 21411543
- LIFR (LIF receptor subunit alpha): PMID 21411543
- LINC00475 (long independently transcribed non-coding RNA 475): PMID 21411543
- LMNA (lamin A/C): PMID 21411543
- LPCAT2 (lysophosphatidylcholine acyltransferase 2): PMID 21411543
- LRATD1 (LRAT domain containing 1): PMID 21411543
- LSM5 (LSM5 homolog, U6 small nuclear RNA and mRNA degradation associated): PMID 21411543
- LTK (leukocyte receptor tyrosine kinase): PMID 21411543
- MAD2L1 (mitotic arrest deficient 2 like 1): PMID 21411543
- MALAT1 (metastasis associated lung adenocarcinoma transcript 1): PMID 21411543
- MANEA (mannosidase endo-alpha): PMID 21411543
- MAPK8IP3 (mitogen-activated protein kinase 8 interacting protein 3): PMID 21411543
- MAPRE3 (microtubule associated protein RP/EB family member 3): PMID 21411543
- MGAT5B (alpha-1,6-mannosylglycoprotein 6-beta-N-acetylglucosaminyltransferase B): PMID 21411543
- MORN1 (MORN repeat containing 1): PMID 21411543
- MTNR1B (melatonin receptor 1B): PMID 20207350
- MYBL1 (MYB proto-oncogene like 1): PMID 21411543
- NMNAT3 (nicotinamide nucleotide adenylyltransferase 3): PMID 21411543
- NOP53 (NOP53 ribosome biogenesis factor): PMID 21411543
- NPB (neuropeptide B): PMID 21411543
- NRG1 (neuregulin 1): PMID 21411543
- PBK (PDZ binding kinase): PMID 21411543
- PDE3B (phosphodiesterase 3B): PMID 21411543
- PDLIM4 (PDZ and LIM domain 4): PMID 21411543
- PLEKHG5 (pleckstrin homology and RhoGEF domain containing G5): PMID 21411543
- PNPLA2 (patatin like domain 2, triacylglycerol lipase): PMID 21411543
- PRKD2 (protein kinase D2): PMID 21411543
- PTAFR (platelet activating factor receptor): PMID 21411543
- PTCRA (pre T cell antigen receptor alpha): PMID 21411543
- PTGER3 (prostaglandin E receptor 3): PMID 21411543
- PWWP2B (PWWP domain containing 2B): PMID 21411543
- RAB2A (RAB2A, member RAS oncogene family): PMID 21411543
- RACGAP1 (Rac GTPase activating protein 1): PMID 21411543
- RASL10B (RAS like family 10 member B): PMID 21411543
- RBP4 (retinol binding protein 4): PMID 17456573
- REXO1 (RNA exonuclease 1 homolog): PMID 21411543
- RHPN1 (rhophilin Rho GTPase binding protein 1): PMID 21411543
- RP2 (RP2 activator of ARL3 GTPase): PMID 21411543
- RPL37A (ribosomal protein L37a): PMID 21411543
- RRM2 (ribonucleotide reductase regulatory subunit M2): PMID 21411543
- RUNX3 (RUNX family transcription factor 3): PMID 21411543
- S100A7A (S100 calcium binding protein A7A): PMID 21411543
- S100P (S100 calcium binding protein P): PMID 21411543
- SAP30L (SAP30 like): PMID 21411543
- SCNN1A (sodium channel epithelial 1 subunit alpha): PMID 21411543
- SCT (secretin): PMID 21411543
- SFTPC (surfactant protein C): PMID 21411543
- SOX15 (SRY-box transcription factor 15): PMID 21411543
- SPATA21 (spermatogenesis associated 21): PMID 21411543
- SPTBN4 (spectrin beta, non-erythrocytic 4): PMID 21411543
- SRD5A1 (steroid 5 alpha-reductase 1): PMID 21411543, 22381227
- SRSF10 (serine and arginine rich splicing factor 10): PMID 21411543
- STAR (steroidogenic acute regulatory protein): PMID 21262361
- TAB1 (TGF-beta activated kinase 1 (MAP3K7) binding protein 1): PMID 21411543
- TBX1 (T-box transcription factor 1): PMID 21411543
- TCF15 (transcription factor 15): PMID 21411543
- TEAD2 (TEA domain transcription factor 2): PMID 21411543
- TFRC (transferrin receptor): PMID 21411543
- THAP3 (THAP domain containing 3): PMID 21411543
- TMEFF2 (transmembrane protein with EGF like and two follistatin like domains 2): PMID 21411543
- TMEM151A (transmembrane protein 151A): PMID 21411543
- TMEM151B (transmembrane protein 151B): PMID 21411543
- TMF1 (TATA element modulatory factor 1): PMID 21411543
- TNPO2 (transportin 2): PMID 21411543
- TNRC6B (trinucleotide repeat containing adaptor 6B): PMID 21411543
- TONSL (tonsoku like, DNA repair protein): PMID 21411543
- TOP2A (DNA topoisomerase II alpha): PMID 21411543
- TRPV6 (transient receptor potential cation channel subfamily V member 6): PMID 21411543
- TTK (TTK protein kinase): PMID 21411543
- TTLL9 (tubulin tyrosine ligase like 9): PMID 21411543
- UBE2H (ubiquitin conjugating enzyme E2 H): PMID 21411543
- ZMYM5 (zinc finger MYM-type containing 5): PMID 21411543
- ZNF205 (zinc finger protein 205): PMID 21411543
- ZNF430 (zinc finger protein 430): PMID 21411543
- ZSWIM9 (zinc finger SWIM-type containing 9): PMID 21411543

Therapeutic target genes (1):
- ADM (adrenomedullin): PMID 33491863

Disease: Polycystic Ovary Syndrome
Identifier: MESH:D011085
